Organism: Homo sapiens
Source: miEAA, GO Annotations indirect mature

microRNAs (139):
- hsa-let-7a-3p
- hsa-let-7a-5p
- hsa-let-7b-3p
- hsa-let-7b-5p
- hsa-let-7e-5p
- hsa-let-7f-1-3p
- hsa-let-7f-2-3p
- hsa-let-7i-5p
- hsa-miR-103a-3p
- hsa-miR-107
- hsa-miR-10a-5p
- hsa-miR-1185-1-3p
- hsa-miR-1185-2-3p
- hsa-miR-1224-3p
- hsa-miR-124-3p
- hsa-miR-1250-3p
- hsa-miR-1258
- hsa-miR-125a-3p
- hsa-miR-125a-5p
- hsa-miR-125b-5p
- hsa-miR-1260a
- hsa-miR-1260b
- hsa-miR-1277-5p
- hsa-miR-128-3p
- hsa-miR-1290
- hsa-miR-1297
- hsa-miR-1468-3p
- hsa-miR-148a-3p
- hsa-miR-155-5p
- hsa-miR-15a-5p
- hsa-miR-15b-5p
- hsa-miR-16-5p
- hsa-miR-181a-2-3p
- hsa-miR-190a-3p
- hsa-miR-192-5p
- hsa-miR-195-5p
- hsa-miR-196a-5p
- hsa-miR-196b-5p
- hsa-miR-19a-3p
- hsa-miR-19b-3p
- hsa-miR-2113
- hsa-miR-215-5p
- hsa-miR-223-5p
- hsa-miR-2278
- hsa-miR-24-3p
- hsa-miR-26a-5p
- hsa-miR-26b-5p
- hsa-miR-27a-3p
- hsa-miR-27b-3p
- hsa-miR-2909
- hsa-miR-300
- hsa-miR-30c-2-3p
- hsa-miR-3117-3p
- hsa-miR-3144-3p
- hsa-miR-3152-3p
- hsa-miR-3163
- hsa-miR-3167
- hsa-miR-3189-5p
- hsa-miR-32-3p
- hsa-miR-324-3p
- hsa-miR-33a-3p
- hsa-miR-374c-5p
- hsa-miR-376a-2-5p
- hsa-miR-376a-5p
- hsa-miR-381-3p
- hsa-miR-3924
- hsa-miR-3927-3p
- hsa-miR-3942-5p
- hsa-miR-424-5p
- hsa-miR-4278
- hsa-miR-4282
- hsa-miR-4310
- hsa-miR-4423-3p
- hsa-miR-4431
- hsa-miR-4465
- hsa-miR-4475
- hsa-miR-4476
- hsa-miR-4477b
- hsa-miR-4519
- hsa-miR-4528
- hsa-miR-455-3p
- hsa-miR-4640-3p
- hsa-miR-4666a-3p
- hsa-miR-4668-3p
- hsa-miR-4698
- hsa-miR-4703-5p
- hsa-miR-4714-3p
- hsa-miR-4758-3p
- hsa-miR-4768-3p
- hsa-miR-4775
- hsa-miR-4789-5p
- hsa-miR-497-5p
- hsa-miR-5011-5p
- hsa-miR-511-3p
- hsa-miR-532-3p
- hsa-miR-548aj-5p
- hsa-miR-548at-5p
- hsa-miR-548aw
- hsa-miR-548az-5p
- hsa-miR-548e-5p
- hsa-miR-548f-5p
- hsa-miR-548g-5p
- hsa-miR-548n
- hsa-miR-548t-5p
- hsa-miR-548x-5p
- hsa-miR-5697
- hsa-miR-5699-5p
- hsa-miR-570-3p
- hsa-miR-574-5p
- hsa-miR-6077
- hsa-miR-615-3p
- hsa-miR-643
- hsa-miR-6499-3p
- hsa-miR-6509-3p
- hsa-miR-655-3p
- hsa-miR-665
- hsa-miR-6716-5p
- hsa-miR-6733-3p
- hsa-miR-6783-5p
- hsa-miR-6789-5p
- hsa-miR-6792-5p
- hsa-miR-6798-3p
- hsa-miR-6824-5p
- hsa-miR-6831-5p
- hsa-miR-6838-5p
- hsa-miR-6844
- hsa-miR-6867-5p
- hsa-miR-6876-5p
- hsa-miR-6892-5p
- hsa-miR-7-5p
- hsa-miR-7157-5p
- hsa-miR-766-5p
- hsa-miR-7856-5p
- hsa-miR-8065
- hsa-miR-876-5p
- hsa-miR-9-5p
- hsa-miR-92a-3p
- hsa-miR-95-5p
- hsa-miR-98-3p

microRNA set: negative regulation of cytokinesis (GO:0032466)
